Organism: Homo sapiens
Source: Enrichr library ARCHS4 TFs Coexp
Set type: genes whose expression correlates most with the named gene across public RNA-seq samples
Resource: http://amp.pharm.mssm.edu/archs4

Genes (299):
NDUFAB1, MPV17L2, ATP5PDP1, EPHA8, CTD-2122P11.1, RP3-445O10.1, AC008065.1, RPS7, MRPL36, AK7, NDUFS5P3, RP3-507I15.1, RP4-539M6.19, CTD-2574D22.6, AC012501.3, UQCRH, MRPS24, KMT5AP1, DCTPP1, NACA2, SOBP, ADISSP, AC011933.2, RPL23AP91, SMIM11B,
COA6, AC007618.3, TTLL10, HOXC4, RP11-692N5.2, ZNF786, CTD-2248H3.1, NKAP, RPL6P27, CCDC89, BOLA2B, AKR7A2P1, SOD1, RP11-323I15.2, RPL12P25, RP11-587D21.1, RP11-448N11.2, RPL15P21, HOXD13, RPS8P10, RPS7P15, RP11-570G20.1, CHCHD10, MRPL21, ATAD3A,
TLX3, NME2P1, ATP5PDP2, GDNF, HMGB3P20, RP11-347C12.12, ATF4P1, RP11-352E6.2, NICOL1, SNRPFP1, CTU1, KB-1582A10.1, RPS6P25, RPL23AP17, RPL36AP39, CTC-479C5.11, NACAP8, RP11-324J13.1, RPS7P4, KB-1683C8.1, RP5-827C21.1, RNASEH2C, HDDC2, SNRPF, POLR2F,
RPS12P26, NAA38, RPL36AP6, PKIB, AC092798.2, LDOC1, ATP5PF, CTD-2287O16.1, CHCHD1, RP11-122G18.7, METTL6, ANKS3, PLEKHH3, NACAP5, RP11-156F23.2, RPL12P27, NDUFB10, PUSL1, RPS7P12, AC008427.2, JTB, MESP2, RP11-45P15.2, RPSAP5, RP11-941H19.1,
SRM, CRYGD, EMC9, RPL3P4, RPS4XP23, PRELID2, RP3-399J4.2, RPL23AP16, RP11-219G10.1, RP11-82H13.2, RPL36AP48, TEX36, NDUFA11, HOXB7, RPL36A, RP11-80I15.1, RPL5P8, CCT5P2, RPS12P2, TMEM240, RP11-452G18.2, SLX9, RP11-165H4.2, RP11-192C21.1, RPS12,
CCT7P1, BOLA3, RP11-310N16.1, CTB-60B18.10, TOMM7, NPAS1, ISL2, UNC50, RPL15P18, RPL37P6, RP11-365F18.1, RPS8, ST13P18, SNF8, SLX9P1, MT-ND1, GINS3, MRPL54, NPIPA3, RP11-96L14.7, RPL3P13, RP5-1009N12.1, UPF3AP3, RP11-277B15.1, ZMYND19,
DYNLT1, GNG5B, RPS28P7, CTD-2161E19.1, SNRPD3, RP11-545M17.3, ASNSP4, PXMP2, RPS15, GOLGA8Q, RPSAP61, CNPY2, PRR7, RPL35, AC000089.3, C19orf44, HOXA11, RPL36AP13, HES4, MRPL23, FAHD1, C15orf61, NDUFB7, NACA3P, FBXL18,
RPL12P35, RP11-477G18.2, KLC3, RPL23AP43, AL021546.6, RPL12P33, ATP5F1EP2, AC005786.3, EMC6, RP11-126D17.1, RP11-242C24.2, PIN4, PSMG1, RPL36AP43, MLST8, COX5A, GADD45GIP1, AP000797.2, RP11-734E19.1, RPS19BP1, RPS7P1, LYLDT1, RP11-397P13.7, ATP5ME, RPS4XP7,
AL022237.3, RPS6P16, RPSAP73, RP11-302B13.1, GOLGA8IP, COX5B, NME2, RPL23AP64, PDCD5, NDUFA3, NDUFS6, NABP2, NDUFB11, RAB40A, HMX1, CDKN3, RPS4XP1, TXNP4, KBTBD11-OT1, ATF4P2, RPL36AP29, IFI27L1, LRIT3, MT-CO3, SLC25A5P6,
FABP5P11, PSMD4P1, MTND1P23, COPS9, RP11-864G5.1, RPL5P28, COQ2, ZBTB3, RP11-570P14.1, NDUFAF8, HPRT1, TIMM13, SPR, UQCC5, PIN4P1, MRPL20, ATP5IF1, EBNA1BP2, POP7, HSPE1P2, INGX, RP11-621K7.1, RP11-983G14.3, RPL13AP5, CTB-63M22.1,
C1QBP, RPL10AP5, TBCA, RP4-778K6.1, TOMM40, NDUFB9P1, EIF4A1P6, LSM3P3, ATP5MC1, RP11-229A12.2, SNRPA1, DTYMK, AC012671.2, AF277315.13, RP11-560I19.2, NDUFB4, RPL37A, RPSAP54, SF3B5, BOLA3P3, RP11-398J16.1, RP3-476K8.4, LL0XNC01-131B10.2, RPL7AP33, RPL36AP53,
HSCB, EMC3-AS1, PDCD2, MRPS34, CENPM, RP11-36C20.1, PSMC1P5, EMC4, RPS21P4, RPS13P2, CDIPTOSP, BTF3P5, RPS21, RPL23AP30, RPL36AP51, AC016739.2, MZT2A, TXNP1, RPS7P14, RP3-437C15.1, AC104308.2, RPL23AP11, RPL37P23, TIMM8A

Gene set: ZNF3 human tf ARCHS4 coexpression
